Organism: Canis lupus familiaris
Source: Gene Ontology annotations
Aspect: cellular component
Evidence codes: IEA electronic annotation

Genes annotated directly (1):
- SERPINA5 (serpin family A member 5): part of, IEA

GO term: protein C inhibitor-KLK3 complex
A heterodimeric protein complex that contains protein C inhibitor (SERPINA5) and prostate-specific antigen (KLK3); formation of the complex inhibits the serine protease activity of prostate-specific antigen.
Identifier: GO:0036029
Synonyms: PCI-KLK3 complex; plasma serine protease inhibitor-KLK3 complex; protein C inhibitor-kallikrein-3 complex; protein C inhibitor-prostate-specific antigen complex; serpin A5-KLK3 complex; SERPINA5-KLK3 complex
Parent terms: is a serine protease inhibitor complex
